Organism: Sus scrofa
Source: Gene Ontology annotations
Aspect: molecular function
Evidence codes: IBA biological aspect of ancestor; IEA electronic annotation

Genes annotated directly (1):
- CMAS (cytidine monophosphate N-acetylneuraminic acid synthetase): enables, IEA; IBA

GO term: N-acylneuraminate cytidylyltransferase activity
Catalysis of the reaction: CTP + N-acylneuraminate = diphosphate + CMP-N-acylneuraminate.
Identifier: GO:0008781
Synonyms: CTP:N-acylneuraminate cytidylyltransferase activity
Parent terms: is a cytidylyltransferase activity
